Organism: Rattus norvegicus
Source: Reactome, Enrichment Map gene sets
Note: members projected from human orthologs

Genes (39):
Bbs9, Bbs4, Cnga2, Rab3ip, Bbs7, Bbs5, Mchr1, Pkd2, Unc119b, Arf4, Cnga4, Bbs1, Rab8a, Rp2, Exoc4, Smo, Exoc5, Ttc8, Exoc1, Exoc2, Pde6d, Sstr3, Rho, Exoc8, Lztfl1,
Asap1, Nphp3, Exoc6, Exoc3, Inpp5e, Bbs2, Gbf1, Pkd1, Arl3, Rab11a, Exoc7, Cngb1, Arl6, Arl13b

Pathway: Cargo trafficking to the periciliary membrane
Identifier: 10186447
